# PD093500

Organism: Homo sapiens
Source: Probes & Drugs

Targets (4):
- NR3C2 (nuclear receptor subfamily 3 group C member 2): biochemical pActivity 8.0
- PGR (progesterone receptor): biochemical pActivity 6.72
- AR (androgen receptor): biochemical pActivity 6.82
- NR3C1 (nuclear receptor subfamily 3 group C member 1): biochemical pActivity 9.7
